SUMO activating enzyme activity
Mus musculus, Gene Ontology annotations

Catalysis of the activation of the proteolytically processed small ubiquitin-related modifier SUMO, through the formation of an ATP-dependent high-energy thiolester bond.

Identifier: GO:0019948
Synonyms: SMT3 activating enzyme; SUMO E1 activator enzyme
Parent terms: is a ubiquitin-like modifier activating enzyme activity
Aspect: molecular function
Evidence codes: IBA biological aspect of ancestor; IDA direct assay; IEA electronic annotation; ISO sequence orthology; ISS sequence or structural similarity

Genes annotated directly (2):
- Uba2 (ubiquitin-like modifier activating enzyme 2): contributes to, IDA (part of protein sumoylation) PMID:15094046; ISO | enables, IDA PMID:21554500; IEA; ISS; IBA; 1 more
- Sae1 (SUMO1 activating enzyme subunit 1): contributes to, IDA (part of protein sumoylation) PMID:15094046; ISS; IEA; ISO
